regulation of DNA repair
Dictyostelium discoideum, Gene Ontology annotations

Any process that modulates the frequency, rate or extent of DNA repair.

Identifier: GO:0006282
Parent terms: is a regulation of DNA metabolic process; is a regulation of cellular response to stress
Regulates: regulates DNA repair
Child terms with annotated genes: positive regulation of DNA repair (1); regulation of single strand break repair (1); regulation of double-strand break repair (1)
Aspect: biological process
Evidence codes: IBA biological aspect of ancestor; IEA electronic annotation

Genes annotated directly (2):
- DDB_G0279761 (G11 family protein kinase): involved in, IBA
- parG (poly glycohydrolase): involved in, IEA; IBA

Further genes annotated to more specific terms (2):
adprt1A smkA
